FBXW10B (Homo sapiens): relations recorded in curated interaction databases

FBXW10B interacts with TRIM67 (BioGRID) [PMID 36215168].